Organism: Mus musculus
Source: miEAA, GO Annotations indirect mature

microRNAs (20):
- mmu-miR-7a-1-3p
- mmu-miR-122-5p
- mmu-miR-324-3p
- mmu-miR-297a-5p
- mmu-miR-9-5p
- mmu-miR-136-5p
- mmu-miR-466f-3p
- mmu-miR-669f-3p
- mmu-miR-203-3p
- mmu-miR-882
- mmu-miR-3473a
- mmu-miR-467f
- mmu-miR-223-3p
- mmu-miR-876-5p
- mmu-miR-185-5p
- mmu-miR-181a-5p
- mmu-miR-7a-2-3p
- mmu-miR-5125
- mmu-miR-425-5p
- mmu-miR-692

microRNA set: negative regulation of glucose transmembrane transport (GO:0010829)
